# retinal hemangioblastoma

Organism: Homo sapiens
Source: Harmonizome dataset DISEASES Text-mining Gene-Disease Association Evidence Scores
Set type: disease
Association: gene-disease associations from automated text-mining of biomedical literature
Measurement: association by text-mining

Genes (10):
VHL, TP63, S100A9, CXCR4, CXCL12, HIF1A, CD2, LYZ, ENO2, F8
